Organism: Homo sapiens
Source: Orphanet rare diseases and associated genes

Associated genes (1):
- ADPRS (ADP-ribosylserine hydrolase): disease-causing germline mutation(s), PMID:30100084

Disease: Childhood-onset stress-induced neurodegenerative ataxia-seizure syndrome
Identifier: ORPHA:694922
Parent terms: is a Cerebellar ataxia with peripheral neuropathy; is a Autosomal recessive degenerative and progressive cerebellar ataxia; is a Monogenic disease with epilepsy
